Organism: Sus scrofa
Source: Gene Ontology annotations
Aspect: molecular function
Evidence codes: IEA electronic annotation

Genes annotated directly (1):
- NQO2 (N-ribosyldihydronicotinamide:quinone dehydrogenase 2): enables, IEA

GO term: dihydronicotinamide riboside quinone reductase activity
Catalysis of the reaction: 1-(beta-D-ribofuranosyl)-1,4-dihydronicotinamide + a quinone = 1-(beta-D-ribofuranosyl)nicotinamide + a hydroquinone.
Identifier: GO:0001512
Synonyms: ribosyldihydronicotinamide dehydrogenase (quinone) activity
Parent terms: is a oxidoreductase activity, acting on diphenols and related substances as donors
